GO term: T-tubule
Species: Canis lupus familiaris
Database: Gene Ontology annotations
Description: Invagination of the plasma membrane of a muscle cell that extends inward from the cell surface around each myofibril. The ends of T-tubules make contact with the sarcoplasmic reticulum membrane.
Identifier: GO:0030315
Synonyms: transverse tubule
Parent terms: is a cellular anatomical structure; part of sarcolemma
Child terms with annotated genes: L-type voltage-gated calcium channel complex (5)
Aspect: cellular component
Evidence codes: IBA biological aspect of ancestor; IEA electronic annotation; ISS sequence or structural similarity

Genes annotated directly (4):
- DYSF (dysferlin): is active in, IBA | located in, IEA
- FXYD1 (FXYD domain containing ion transport regulator 1): located in, IEA; ISS
- KCNJ2 (potassium inwardly rectifying channel subfamily J member 2): located in, ISS; IEA
- SCN2B (sodium voltage-gated channel beta subunit 2): is active in, IEA

Genes annotated directly: located in, IEA (16):
ANK2, ANK3, ATP1A2, ATP1B1, ATP2B4, BIN1, CACNA1C, CACNA1S, CAV3, CLCN1, NOS1, REM1, RYR1, SCN1A, SCN5A, STBD1

Further genes annotated to more specific terms (5):
- CACNA2D1 (calcium voltage-gated channel auxiliary subunit alpha2delta 1)
- CACNA1D (calcium voltage-gated channel subunit alpha1 D)
- CACNG1 (calcium voltage-gated channel auxiliary subunit gamma 1)
- CACNB2 (calcium voltage-gated channel auxiliary subunit beta 2)
- CACNG6 (calcium voltage-gated channel auxiliary subunit gamma 6)
